Structure: hand dermis
Species: Mus musculus
Database: Alliance of Genome Resources curated wild-type expression
Identifier: EMAPA:18487
Parent terms: part of hand skin; part of forelimb dermis
Aspect: anatomical structure

Genes expressed here (5):
- Prr5l (proline rich 5 like): (TS23, RNA in situ) PMID:21267068
- Matn1 (matrilin 1, cartilage matrix protein): (TS26, immunohistochemistry) PMID:11102754; (TS24, immunohistochemistry) PMID:11102754
- Matn2 (matrilin 2): (TS24, immunohistochemistry) PMID:11102754; (TS26, immunohistochemistry) PMID:11102754
- Wnt11 (WNT family member 11): (TS23, RNA in situ) PMID:19185060
- Hoxa13 (homeobox A13): (TS23, RNA in situ) PMID:21267068
